Organism: Homo sapiens
Source: miEAA, miRTarBase mature

microRNAs (46):
- hsa-let-7e-5p
- hsa-miR-122b-5p
- hsa-miR-130b-5p
- hsa-miR-134-5p
- hsa-miR-142-3p
- hsa-miR-185-3p
- hsa-miR-191-5p
- hsa-miR-1910-5p
- hsa-miR-19a-3p
- hsa-miR-19b-3p
- hsa-miR-215-3p
- hsa-miR-302b-5p
- hsa-miR-302d-5p
- hsa-miR-30a-5p
- hsa-miR-30b-5p
- hsa-miR-30c-5p
- hsa-miR-30d-5p
- hsa-miR-30e-5p
- hsa-miR-3118
- hsa-miR-3119
- hsa-miR-3164
- hsa-miR-32-3p
- hsa-miR-4264
- hsa-miR-4280
- hsa-miR-4487
- hsa-miR-4501
- hsa-miR-455-3p
- hsa-miR-4709-3p
- hsa-miR-4753-3p
- hsa-miR-4763-5p
- hsa-miR-4768-5p
- hsa-miR-4772-3p
- hsa-miR-4775
- hsa-miR-5003-3p
- hsa-miR-548av-3p
- hsa-miR-5580-5p
- hsa-miR-606
- hsa-miR-616-3p
- hsa-miR-6809-3p
- hsa-miR-6820-3p
- hsa-miR-6828-5p
- hsa-miR-6832-3p
- hsa-miR-6833-3p
- hsa-miR-6894-3p
- hsa-miR-8060
- hsa-miR-891a-5p

microRNA set: USP37
